# hematopoietic stem cell differentiation (GO:0060218)

Organism: Danio rerio
Source: FishEnrichr library GO Biological Process 2018
Set type: genes annotated to a Gene Ontology biological process

Genes (46):
ak2 ap2a1 batf cnr2 csf3a csf3b cxcl8a dlc dld fev fosab gata2b hal hdac1 hif1ab il6 jag1a lrsam1 meox1 metap2b mettl22 mib1 myca ncor2 nop14
nos1 npas4l pdcd2 pdgfrb plcg1 prdm16 rps29 sf3a3 sf3b1 snrnp70 tal1 tbx16 tgfb1a tgfb1b tgfb3 tgfbr2b tnnt2a vhl wdr43 wnt16 wnt9a
